# Other organism cell

Organism: Homo sapiens
Source: Enrichr library Jensen COMPARTMENTS
Set type: proteins located in a subcellular compartment
Resource: http://compartments.jensenlab.org/

Genes (17):
AXL C4B FMR1 C4BPB SCO1 IFIT1 TAP1 C4BPA RAB29 TMEM229A LMAN1 DERL1 PI4KA AQP1 PI4K2A BICD1 DYNLT1
